# Diacerein CTD 00001185

Organism: Homo sapiens
Source: Enrichr library DSigDB
Set type: genes related to a drug: targets, kinase assay hits, perturbation signatures and literature links
Resource: http://tanlab.ucdenver.edu/DSigDB/DSigDBv1.0/

Genes (13):
- ACAN (aggrecan)
- CASP3 (caspase 3)
- COL1A1 (collagen type I alpha 1 chain)
- COL2A1 (collagen type II alpha 1 chain)
- DRD3 (dopamine receptor D3)
- EHMT2 (euchromatic histone lysine methyltransferase 2)
- EYA2 (EYA transcriptional coactivator and phosphatase 2)
- GSTO1 (glutathione S-transferase omega 1)
- HCRTR1 (hypocretin receptor 1)
- HSP90AA1 (heat shock protein 90 alpha family class A member 1)
- HSP90AB1 (heat shock protein 90 alpha family class B member 1)
- IL1B (interleukin 1 beta)
- NFE2L2 (NFE2 like bZIP transcription factor 2)
